# MAPK8 (mitogen-activated protein kinase 8)

Organism: Homo sapiens
Source: KEA3, prePPI library
Content: binding partners predicted by PrePPI

Interacting proteins (939):
AAK1, ABI1, ABI2, ABL1, ABL2, ABR, ACAP2, ACVR1, ACVR1B, ACVR1C, ACVR2A, ACVR2B, ACVRL1, ADAM17, ADORA2A, AFDN, AGGF1, AIDA, AIMP1, AKAP13, AKT1, AKT2, AKT3, AMBP, ANK1,
ANK2, ANKIB1, ANKK1, ANKLE2, ANKMY2, ANKRA2, ANKRD10, ANKRD11, ANKRD12, ANKRD13A, ANKRD13B, ANKRD13C, ANKRD17, ANKRD26, ANKRD28, ANKRD36, ANKRD36B, ANKRD44, ANKRD49, ANKRD50, ANKRD52, ANKRD63, ANXA7, APBB1, APBB2,
APC, APLP2, APP, ARAF, ARHGAP4, ARHGDIA, ARHGEF11, ARHGEF12, ARHGEF16, ARHGEF18, ARHGEF2, ARHGEF3, ARHGEF4, ARHGEF6, ARHGEF7, ARHGEF9, ARRB1, ARRB2, ASAP1, ASB3, ASB7, ATE1, ATF1, ATF2, ATF7,
ATG5, ATM, ATP1B1, ATR, ATXN1, AURKA, AURKB, AURKC, AXIN1, AXIN2, B2M, BAD, BAG3, BARD1, BCAR1, BCL10, BCL2, BCL2L1, BCL2L11, BCL3, BCL7A, BCLAF1, BCOR, BID, BIRC6,
BIRC7, BLMH, BMF, BMP1, BMP6, BMP8B, BMPR1A, BMPR1B, BMPR2, BPNT2, BRAF, BRCA1, BRCA2, BRSK1, BRSK2, BTK, CACNA1F, CAD, CAMK1, CAMK1D, CAMK1G, CAMK2A, CAMK2B, CAMK2D, CAMK2G,
CAMK4, CAMKK1, CAMKK2, CAMP, CARD9, CARMIL1, CASK, CASP1, CASP10, CASP2, CASP3, CASP6, CASP7, CASP8, CASP8AP2, CBL, CCDC88C, CCNA2, CCNB1, CCND1, CCND2, CCND3, CCNE1, CCNG1, CCNI,
CCNT1, CCNT2, CCNY, CCNYL1, CCT2, CCT3, CCT4, CCT6A, CCT8, CD5, CDC42, CDC42BPA, CDC42BPB, CDC42BPG, CDK1, CDK11A, CDK11B, CDK12, CDK13, CDK14, CDK15, CDK16, CDK17, CDK18, CDK2,
CDK3, CDK4, CDK5, CDK5R1, CDK6, CDK8, CDKL1, CDKL2, CDKL3, CDKL5, CDKN1A, CDKN1B, CDKN2A, CDKN2C, CDKN2D, CEBPA, CFLAR, CHEK1, CHEK2, CHUK, CILK1, CIRBP, CIT, CLK1, CLK2,
CLK3, CLK4, CLOCK, CLPB, COBL, COG2, COPS2, COPS3, CRADD, CREB3L2, CREBBP, CRH, CRK, CRKL, CRTC3, CSNK1A1, CSNK1D, CSNK1E, CSNK1G1, CSNK1G3, CSNK2A1, CSNK2A2, CSNK2A3, CTNNB1, CTSC,
CUL1, CUL2, CUL3, CUL4A, CUL5, CYP11A1, DAB2, DAPK1, DAPK2, DAPK3, DAXX, DBNL, DCLK1, DCLK2, DCP1A, DCUN1D3, DCUN1D4, DDR1, DDR2, DDX19B, DEDD, DEDD2, DENND5A, DHX9, DIABLO,
DLX5, DNAJA1, DNAJA2, DOCK7, DOK5, DPF2, DUSP1, DUSP10, DUSP16, DUSP19, DUSP2, DUSP22, DUSP3, DUSP4, DUSP6, DUSP7, DUSP8, DUSP9, DVL1P1, DVL2, DVL3, DYNLL1, DYRK1A, DYRK1B, DYRK2,
DYRK3, DYRK4, DZANK1, ECT2, EDA2R, EEF2K, EGFR, EIF2AK2, EIF2AK3, EIF2AK4, ELAVL1, ELK1, ELK3, ELK4, ELP1, EP300, EPB41L5, EPHA10, EPHA2, EPHA3, EPHA4, EPHA5, EPHA7, EPHA8, EPHB1,
EPHB2, EPHB3, EPHB4, EPHB6, ERBB2, ERBB3, ERBB4, ERCC3, ERCC4, ERCC6, ERCC8, ERN1, ERN2, ESPN, ESR1, ESYT2, ETV1, EYA3, EZR, FADD, FAM193B, FAS, FASLG, FEM1B, FEM1C,
FER, FES, FGD2, FGD3, FGD4, FGF12, FGFR1, FGFR2, FGFR3, FGFR4, FLNB, FLT1, FOXO1, FRK, FRS2, FYN, FZD1, FZR1, GABPB1, GABPB2, GALNT1, GALNT2, GALNT3, GANAB, GARS1,
GEMIN5, GFPT1, GIPR, GIT2, GLI3, GNA11, GNAQ, GORASP2, GPAM, GRB2, GRIK2, GRIN1, GRK1, GRK2, GRK3, GRK4, GRK5, GRK6, GSK3A, GSK3B, GSN, GSTP1, GTF2B, GUCY1A1, H2AC18,
H2AC20, H2AX, HAAO, HACD3, HACE1, HCLS1, HDAC1, HDAC2, HDAC3, HDAC4, HDAC9, HECTD1, HIPK1, HIPK2, HIPK3, HIPK4, HIVEP1, HNF4A, HNRNPK, HOXA2, HOXB9, HOXD1, HRAS, HSD17B4, HSF1,
HSF4, HSP90AA1, HSPA1L, HSPA4, HSPA8, HUS1, IBTK, ID2, IGF1R, IKBKB, IKBKE, IL12B, IL1B, IL27RA, IL6ST, ILK, IMPA1, INSR, INVS, IRAK1, IRF3, IRS1, IRS2, ITCH, ITK,
ITPR3, ITSN1, JAK1, JAK2, JAK3, JDP2, JKAMP, JUN, JUNB, JUND, KALRN, KAZALD1, KCNAB3, KIDINS220, KIT, KMT2A, KRAS, KRIT1, KRT8, KSR1, LAMTOR3, LATS1, LCK, LEF1, LIG4,
LIMK1, LIMK2, LMTK2, LRRK2, LYN, LYPLA1, LZIC, MADD, MAK, MALT1, MAP1B, MAP2, MAP2K1, MAP2K2, MAP2K4, MAP2K5, MAP2K6, MAP2K7, MAP3K1, MAP3K10, MAP3K11, MAP3K12, MAP3K13, MAP3K19, MAP3K2,
MAP3K20, MAP3K21, MAP3K3, MAP3K4, MAP3K5, MAP3K6, MAP3K7, MAP3K8, MAP3K9, MAP4K1, MAP4K2, MAP4K3, MAP4K4, MAP4K5, MAPK1, MAPK10, MAPK11, MAPK12, MAPK13, MAPK14, MAPK15, MAPK3, MAPK4, MAPK6, MAPK7,
MAPK8, MAPK8IP1, MAPK8IP2, MAPK8IP3, MAPK9, MAPKAP1, MAPKAPK2, MAPKAPK3, MAPKAPK5, MAPKBP1, MAPRE1, MAPT, MARK1, MARK2, MARK3, MARK4, MAST1, MAST2, MAST3, MAST4, MASTL, MBD4, MCF2, MCF2L, MECOM,
MELK, MEN1, MERTK, MIB1, MIB2, MID1, MINK1, MKNK1, MKNK2, MORC3, MOS, MPHOSPH8, MSH2, MSH6, MSN, MSX2, MTF1, MTOR, MUL1, MYC, MYLK2, NAB1, NCOA3, NCOR1, NCSTN,
NDRG1, NEDD4, NEDD4L, NEK1, NEK11, NEK2, NEK3, NEK4, NEK6, NEK7, NET1, NF1, NFATC2, NFATC3, NFATC4, NFE2, NFE2L2, NGEF, NIPBL, NKAPD1, NLK, NOD2, NOTCH1, NOTCH2, NPC1,
NPHP1, NPR2, NR3C1, NR4A1, NRAS, NRBP1, NRBP2, NTRK1, NTRK2, NUAK1, NUDCD2, NUP98, OBSCN, OPA1, ORC6, OSR2, OSTF1, OTOR, OXSR1, P4HA1, PAK1, PAK2, PAK3, PAK4, PAK5,
PALS1, PAX2, PBX1, PCNA, PDCD4, PDCD6, PDE1B, PDGFRA, PDGFRB, PDIK1L, PDPK1, PEA15, PEAK1, PHKG1, PHKG2, PHLPP1, PIAS2, PIK3C2A, PIK3CA, PIK3R1, PIK3R2, PIK3R3, PIM1, PIM2, PIM3,
PINK1, PKDCC, PKMYT1, PKN1, PKN2, PKN3, PLA2G4A, PLCG2, PLEKHA1, PLEKHG2, PLEKHG5, PLK1, PLK2, PLK3, PLK4, PML, PNCK, PNRC1, POLH, POMK, PPARG, PPM1A, PPM1B, PPP1R12A, PPP1R12B,
PPP1R13B, PPP1R2, PPP2CA, PPP2CB, PPP2R5C, PPP3CC, PPP3R1, PREX1, PRKAA1, PRKAA2, PRKACA, PRKACB, PRKACG, PRKAG2, PRKAR2A, PRKCA, PRKCB, PRKCD, PRKCE, PRKCG, PRKCH, PRKCI, PRKCQ, PRKCZ, PRKD1,
PRKD2, PRKD3, PRKDC, PRKG1, PRKG2, PRNP, PRP4K, PRR3, PSEN1, PSEN2, PSKH2, PSMD10, PSMD2, PSMD4, PTEN, PTK2, PTK2B, PTPN11, PTPRK, PTS, PXK, PXN, RABL3, RAC1, RAD18,
RAD21, RAD23B, RAF1, RALA, RANBP2, RAPGEF2, RARG, RASA1, RASGRF1, RASGRF2, RASSF1, RB1, RB1CC1, RBM15, RBM39, RBPJ, REL, RELA, REPS1, RET, REV1, RHOA, RIOK2, RIOK3, RIOX1,
RIPK1, RIPK2, RIPK3, RNF168, RNF8, ROCK1, ROCK2, ROR1, ROR2, RPAIN, RPLP2, RPS6KA2, RPS6KA3, RPS6KA4, RPS6KA5, RPS6KA6, RPS6KB1, RPS6KB2, RPS6KC1, RPTOR, RTN4, RUNX2, RUNX3, RYK, SATB2,
SBK1, SCAND1, SCOC, SCYL2, SCYL3, SENP1, SERPINB13, SERPINB3, SERPINB4, SETD2, SF1, SFPQ, SGK1, SGK3, SH2D1A, SH2D3A, SH2D3C, SH3BP5, SH3GLB1, SH3RF1, SHC1, SIAH1, SIK1, SIK2, SIK3,
SIN3A, SIRT1, SLC11A2, SLC25A13, SLC34A1, SLK, SMAD2, SMAD3, SMAD4, SMAD7, SMNDC1, SMURF1, SNCA, SNCG, SOCS1, SOCS2, SOCS3, SON, SOS1, SOS2, SOX2, SP1, SPAG9, SPI1, SPIB,
SPIRE1, SPIRE2, SQSTM1, SRC, SRCIN1, SRPK1, SRPK2, SSU72, STAB2, STAC, STAT1, STAT3, STAT5A, STAT5B, STK11IP, STK17A, STK17B, STK24, STK25, STK26, STK3, STK32A, STK32B, STK32C, STK33,
STK38, STK38L, STK4, STK40, STRADB, STT3B, SUCO, SUMO1, SUMO2, SUN2, SYK, SYT1, TAF1, TAF1D, TANC2, TAOK1, TAOK2, TAOK3, TCF7L2, TCP1, TEK, TERF1, TFCP2, TGFB1, TGFBR1,
TGFBR2, TIAL1, TIAM1, TIAM2, TJP2, TKT, TLK1, TLK2, TNFRSF10A, TNFRSF10B, TNFRSF11A, TNFRSF1A, TNFRSF25, TNFSF10, TNFSF11, TNIK, TNK2, TNKS, TNKS2, TNNI3K, TOB2, TOPBP1, TP53, TP53BP2, TP73,
TPD52L1, TRADD, TRAF2, TRAF3, TRAF4, TRAF6, TRIB1, TRIB2, TRIB3, TRIO, TRPA1, TRPC1, TRPM1, TTBK2, TTK, TWSG1, TXK, UACA, UBE2A, UBE2B, UBE4B, UBR5, UHMK1, ULK2, UNC119,
UNC13B, USF1, USH1G, USP1, VAV1, VAV2, VAV3, VCAM1, VDR, VRK1, VRK2, VRK3, WDCP, WDR20, WDR62, WEE1, WEE2, WNK2, WNK3, WRN, WWOX, XIAP, XPA, XRCC5, XRCC6,
YES1, YWHAB, YWHAE, YWHAQ, YWHAZ, ZAP70, ZDHHC13, ZDHHC17, ZEB1, ZEB2, ZMYND8, ZNF219, ZNF605, ZNF675
